MP_ABNORMAL_SOMATIC_MOTOR_SYSTEM_MORPHOLOGY
Mus musculus, MSigDB 2026.2.Mm, Mammalian Phenotype Ontology

any structural anomaly of the neural tissue involved in the transmission of motor signals

Exact source: MP:0001051

Members (96):
- Cacnb4 (calcium channel, voltage-dependent, beta 4 subunit)
- Fus (fused in sarcoma)
- Als2 (alsin Rho guanine nucleotide exchange factor)
- Ighmbp2 (immunoglobulin mu DNA binding protein 2)
- Rnd3 (Rho family GTPase 3)
- Ednrb (endothelin receptor type B)
- Rapsn (receptor-associated protein of the synapse)
- Dag1 (dystroglycan 1)
- Dnm2 (dynamin 2)
- Utp14b (UTP14B small subunit processome component)
- Colq (collagen like tail subunit of asymmetric acetylcholinesterase)
- Dctn1 (dynactin 1)
- Clp1 (CLP1, cleavage and polyadenylation factor I subunit)
- Gars1 (glycyl-tRNA synthetase 1)
- Usp14 (ubiquitin specific peptidase 14)
- Cpeb4 (cytoplasmic polyadenylation element binding protein 4)
- Slc6a5 (solute carrier family 6 (neurotransmitter transporter, glycine), member 5)
- Slc25a46 (solute carrier family 25, member 46)
- Dync1h1 (dynein cytoplasmic 1 heavy chain 1)
- Rer1 (retention in endoplasmic reticulum sorting receptor 1)
- Lrp4 (low density lipoprotein receptor-related protein 4)
- Ret (ret proto-oncogene)
- Fbxo45 (F-box protein 45)
- Skor2 (SKI family transcriptional corepressor 2)
- Prkcq (protein kinase C, theta)
- Dtna (dystrobrevin alpha)
- Stmn2 (stathmin-like 2)
- Nes (nestin)
- Fgfbp1 (fibroblast growth factor binding protein 1)
- Clip3 (CAP-GLY domain containing linker protein 3)
- Setx (senataxin)
- Uchl1 (ubiquitin carboxy-terminal hydrolase L1)
- Syne1 (spectrin repeat containing, nuclear envelope 1)
- Lrsam1 (leucine rich repeat and sterile alpha motif containing 1)
- Cacng2 (calcium channel, voltage-dependent, gamma subunit 2)
- Chat (choline O-acetyltransferase)
- Nrg1 (neuregulin 1)
- Scyl1 (SCY1-like 1 (S. cerevisiae))
- Dnajc5 (DnaJ heat shock protein family (Hsp40) member C5)
- Gdap1 (ganglioside-induced differentiation-associated-protein 1)
- Mmp3 (matrix metallopeptidase 3)
- Ufsp1 (UFM1-specific peptidase 1)
- Gas7 (growth arrest specific 7)
- Cacna2d2 (calcium channel, voltage-dependent, alpha 2/delta subunit 2)
- Utrn (utrophin)
- Vapb (vesicle-associated membrane protein, associated protein B and C)
- Ecel1 (endothelin converting enzyme-like 1)
- Plaa (phospholipase A2, activating protein)
- Chrng (cholinergic receptor, nicotinic, gamma polypeptide)
- Basp1 (brain abundant, membrane attached signal protein 1)
- Smn1 (survival motor neuron 1)
- Mdga2 (MAM domain containing glycosylphosphatidylinositol anchor 2)
- Atp2b1 (ATPase, Ca++ transporting, plasma membrane 1)
- Pcdha9 (protocadherin alpha 9)
- Mapk10 (mitogen-activated protein kinase 10)
- Lamb2 (laminin, beta 2)
- Chrna1 (cholinergic receptor nicotinic alpha 1 subunit)
- Borcs5 (BLOC-1 related complex subunit 5)
- Eef1a2 (eukaryotic translation elongation factor 1 alpha 2)
- Chchd10 (coiled-coil-helix-coiled-coil-helix domain containing 10)
- Dmd (dystrophin, muscular dystrophy)
- Stac3 (SH3 and cysteine rich domain 3)
- Kalrn (kalirin, RhoGEF kinase)
- Agrn (agrin)
- Mapt (microtubule-associated protein tau)
- Met (met proto-oncogene, receptor tyrosine kinase)
- Gphn (gephyrin)
- Ky (kyphoscoliosis peptidase)
- Slc16a3 (solute carrier family 16 (monocarboxylic acid transporters), member 3)
- Musk (muscle, skeletal, receptor tyrosine kinase)
- Col13a1 (collagen, type XIII, alpha 1)
- Chrnb1 (cholinergic receptor nicotinic beta 1 subunit)
- Pex10 (peroxisomal biogenesis factor 10)
- Tmem106b (transmembrane protein 106B)
- Dok7 (docking protein 7)
- Tardbp (TAR DNA binding protein)
- Hspg2 (perlecan (heparan sulfate proteoglycan 2))
- Gt(ROSA)26Sor (gene trap ROSA 26, Philippe Soriano)
- Nemf (nuclear export mediator factor)
- Slc5a7 (solute carrier family 5 (choline transporter), member 7)
- Dhtkd1 (dehydrogenase E1 and transketolase domain containing 1)
- Snta1 (syntrophin, acidic 1)
- Madd (MAP-kinase activating death domain)
- Tmem184b (transmembrane protein 184b)
- Slc18a3 (solute carrier family 18 (vesicular monoamine), member 3)
- Mnx1 (motor neuron and pancreas homeobox 1)
- Egr2 (early growth response 2)
- Mycbp2 (MYC binding protein 2, E3 ubiquitin protein ligase)
- Chrne (cholinergic receptor, nicotinic, epsilon polypeptide)
- Matr3 (matrin 3)
- Dst (dystonin)
- Rab18 (RAB18, member RAS oncogene family)
- Scn8a (sodium channel, voltage-gated, type VIII, alpha)
- Lgals1 (lectin, galactose binding, soluble 1)
- Hoxa3 (homeobox A3)
- Afg3l2 (AFG3-like AAA ATPase 2)
